Organism: Homo sapiens
Source: Harmonizome
Statements describing functions of genes distilled from biomedical publications

isopentenyl: IDI1, IDI2, PRKCQ, TRGV9
earlylate: FRA6E, MTOR, RHEB
fevers: MAPK1, MVK, NLRP3, TNFRSF1A, XIAP
deficiencyassociated: ITPA, SERPINA1
protein1mediated: ACO1, EPAS1, JUN, PTGS2, VEGFA
apparatuslocalized: LCK, RAF1
proteinb: NAPSA, SFTPB
weightmatched: CD36, DRD2
transportrelated: KDELR1, SLC22A1
carboxamide: ATIC, CCL8, MTOR, SLC19A1, TYMS
lymphomasleukemias: MYC, PTPN6
deficiencymediated: BCL2L1, CRYAB, NF1, TSC1, TSC2
concentrationsthese: ABCA1, CETP
rationalize: CTSE, ERBB4, ERCC2, MAD1L1, PHF8, SPHK2
proteincontaining: FAS, MCRS1, TP53BP1
protein8020bound: AGO2, MIR122
cab45s: ERN1, HSPA5, SDF4
factortrkb: BDNF, GRPR, NTRK2, PDE4A
macrosomia: ABCC8, HNF4A, IGF1R, IGF2, KCNJ11, LEP
ivs151ga: BRCA1, BRCA2
ivxrcc4mediated: ATM, MRE11, NBN, PRKDC, RAD50
ionisation: TPST1, TPST2
aortagonadmesonephros: BMP4, RUNX1, SMAD6
ivs72ag: GJB2, SLC26A4
seminomatous: CYP1A1, KIT
ischemicidiopathic: MAP3K5, PARK7, PTEN
weightindependent: GH1, IGF1, MC4R
earlierstage: MGMT, MLH1
tip60independent: TP53, YEATS4
interactional: ESR1, IL6, TP53

Collection: GeneRIF Biological Term Annotations
